Gene list: sema4d
Species: Homo sapiens
Database: Harmonizome dataset GeneRIF Biological Term Annotations
Description: sema domain, immunoglobulin domain (Ig), transmembrane domain (TM) and short cytoplasmic domain, (semaphorin) 4D.  (NCBI Entrez Gene Database, 10507)
Set type: biological term
Association: gene-biological term associations from literature-supported statements describing functions of genes
Measurement: association by literature curation

Genes (10):
MET, CD72, CDH5, ERBB2, VEGFA, PLXNB1, SEMA3A, ARHGEF6, RACGAP1, SEMA4D
